Gene list: FTC133
Species: Homo sapiens
Database: Harmonizome dataset CCLE Cell Line Gene Expression Profiles
Description: Human thyroid carcinoma cell line; obtained from a lymph node metastasis of a follicular thyroid carcinoma from a 42-year-old male. (BRENDA Tissue and Enzyme Source Ontology, BTO_0001889)
Set type: cell line
Association: gene-cell line associations by differential expression of gene across cell lines
Measurement: gene expression by microarray

High expression (222):
MBLAC1 CDH9 PSG1 MRPL52 MLIP SCN1B RUVBL2 KRT12 PSG3 CKMT2 CFAP58 KLHL26 POLR1G EMC9 ZNF132 ARL9 GNAT3 LINC00619 DNAH11 ETV2 MC4R STYXL1 PF4V1 HSD17B14 RABAC1
ARF5 CCDC102B GNA11 BAALC-AS2 MAGED1 SMIM12 PSMB5 B3GNT9 CSRP3 IDO1 ADAMTSL3 HS3ST3A1 TEX36 SLCO2A1 PEF1 FABP3 FAM107A TIMM29 B9D1 NMNAT1 LOC100507516 TUBG2 DNAJC30 MAN1C1 DIXDC1
REDIC1 EPS15L1 TRPC4 HMGCL SHISAL1 BRI3 PTN P4HA3 KHDC1 LOC100506827 ROS1 C16orf89 ACTR10 NDUFA7 IMPDH1 FDX2 PCDH10 MXRA5 AVEN LOC100505841 ADGRL4 SLC22A2 ANKRD9 PRKAG2 SMIM43
TRIM4 PRKACA TPK1 STMP1 B4GALT7 CD36 COA8 CDKL1 TAF12 ADGRE1 SLC18A3 INHBA LOC100507557 AHNAK2 CD70 MARCHF2 C7orf33 DGKI MAGEC2 PHYH HMOX1 COPE ARPC1A LOC100289098 PTPN23
NICOL1 TRAPPC5 CNTN6 SLC66A1LP LBP NPC2 XKR4 CFAP299 ST6GALNAC3 CMC4 SNAPC1 FTO OTOS TAF6 ANKRD7 THAP8 REX1BD ZMYND10 GUCY1A2 MMACHC NOVA1 SLC10A3 HSD11B1 PTRH1 SPATA4
SNX32 TNPO3 LOC100506272 SLC35E1 SPCS3 SERTM1 AGPAT4 RASD2 POP7 CAPNS1 TMEM60 ADCY8 ABCF2 RGS1 APCDD1L ST7-AS1 NCS1 LOC100506082 SPMIP6 ARF4 ABHD5 NDUFS7 LIN7B SMIM7 SHC3
WNT16 MRPS16 H1-1 ZNF580 CWH43 MRPL54 CHPF2 BCAT2 NCAPG2 CALCA SLC38A5 LOC100505664 ZNF385B PRORP TRAV39 TNFSF9 C1orf122 OPCML IGHV1-2 ATP5F1D SLC6A1 UBXN6 PRDM16 GPX4 SLC9A6
HOMER2 GABRA3 FKBP14 ANXA7 LUZP2 FAM229B MICOS13 LIMK1 PSMD8 LRMDA CD300C FNDC1 IRF2BPL RTP3 COX7B2 ARL2BP PLPPR2 MDH2 PF4 IFI27L2 DHDDS KCNIP1 PTPRE C7orf57 RP1
CCNA1 ZFYVE1 MYPOP GOLGA5 DDX24 NAT14 BTBD6 ANKRD1 ARMH4 SERP2 CDH18 STX1B BAG5 ODAD2 CCNK IL36R THY1 FIBIN CDON HSD3B7 MUSK DLGAP5

Low expression (223):
AUP1, PLA2G1B, MPPED1, SNORA25, HCG9, LILRA4, MSH6, FNBP4, KMT5B, SCRT1, CCNL1, HEXA-AS1, AHSA2P, ZNF740, KIF19, MROH6, C6orf163, N4BP2L2, TPPP2, TYROBP, SLC25A3, EMX1, LOC90834, CCNT2, CLK1,
ABCA12, MAPK8IP3, SULT2A1, MBTD1, EPHA8, TAF1D, KHDC4, TMPRSS11B, RNF13, SULT2B1, ATAD3C, HNRNPU, CLNS1A, ZNF552, TMEM131, FAM76B, CSAD, CFHR5, PSD, ZBED5, GSG1, GANAB, GRIP1, CCDC142, TDRD6,
ACKR5, IL25, LRRC56, PPEF1, TBC1D1, C17orf67, SSPOP, ZNF384, PIDD1, CAPN10, LINC00310, KRT37, ATP6V1B1, DDX5, N4BP2L2-IT2, TRMT61B, TNFSF14, SOX5, AKAP10, POLR1HASP, MTG2, SNHG4, IGLL1, ZNF195, LOC100506679,
SIPA1, ENGASE, ZNF80, CHD7, CMBL, COQ8A, PHKA1-AS1, ZNF354A, ATXN7L3B, LOC100133039, CDH26, ARHGEF19, KCNB2, PTCD3, GCC2, SLC25A41, NCK2, ADAM8, IGLV3-10, LCOR, EBLN2, NKX6-1, CPLX2, DAO, RBM4,
LINC00528, CALHM4, MTRR, CORO2B, LMO2, AGAP11, STARD3, JAML, GABARAPL3, ZBTB40, NF1, UBXN4, POLM, ZNF692, SLC32A1, PAXBP1, CCNL2, MDM4, HLA-DQB2, COA5, MMP7, DDX51, SARNP, IL17RE, LOC100131564,
ACP1, RBM38, ING5, CWC22, CLK4, BKGD, PNN, LOC284578, ZNF678, ZNF7, NXF1, KCNIP2, FGFR4, LOC285847, RXFP3, LRRTM2, ERLN, HEATR5B, UBALD2, IFNB1, TRIM13, NACA, HNRNPA2B1, TACR2, FTCDNL1,
SRGAP3-AS2, SRSF6, DNHD1, LOC729164, NACA2, GUCA2A, SELP, LOC100506497, ABCA11P, SNRPE, CCDC59, TEPSIN, SHH, TMPRSS11E, SOX18, NOXA1, WFIKKN1, ADIPOR2, C2orf68, MVD, PRELID3B, SLC25A36, CIAO1, WDR97, PYCR2,
HELZ, PKD1, GREB1, LRP5, CDK12, USP34, IFT74, ANKRD13D, NHLH1, ADGB, HGC6.3, HNRNPDL, MACROH2A1, RAD21-AS1, KLHL5, PABPC1L, GBP6, TUG1, TRAV8-6, ADAM1A, LAT, SEMA4D, ENTPD2, FAM107B, FLJ21369,
GSDMB, ERO1B, AAMP, ERCC3, SERPINA10, LUC7L, RHPN1-AS1, CRP, RBMX, LOC285740, IGSF6, SPINK6, ENKD1, ANKRD49, MAPKAPK5, OR51E2, KIF1A, IL27, GABARAPL1, LOC100127974, FGR, SPINK7, RADIL
